Organism: Homo sapiens
Source: Harmonizome
Significance values for all gene-SNP pairs testing likelihood that SNP affects gene expression

chr14_70906863_T_C_b38: PCNX1
  SNP on Chromosome 14 (Genotype Tissue Expression, rs2240341)
chr7_100352785_A_G_b38: PILRB
  SNP on Chromosome 7 (Genotype Tissue Expression, rs7795805)
chr3_33818363_T_C_b38: PDCD6IP
  SNP on Chromosome 3 (Genotype Tissue Expression, rs12631707)
chr3_32401667_G_C_b38: CMTM7, CMTM6
  SNP on Chromosome 3 (Genotype Tissue Expression, rs3913495)
chr4_67695560_CA_C_b38: UBA6
  SNP on Chromosome 4 (Genotype Tissue Expression, rs60545987)
chr10_68333780_C_G_b38: RUFY2
  SNP on Chromosome 10 (Genotype Tissue Expression, rs10998073)
chr12_95984993_C_T_b38: HAL
  SNP on Chromosome 12 (Genotype Tissue Expression, rs3819817)
chr2_171757697_G_T_b38: DYNC1I2
  SNP on Chromosome 2 (Genotype Tissue Expression, rs11886820)
chr9_29114313_C_T_b38: LINGO2
  SNP on Chromosome 9 (Genotype Tissue Expression, rs79500058)
chr9_98225608_T_C_b38: TBC1D2
  SNP on Chromosome 9 (Genotype Tissue Expression, rs10985517)
chr7_98296070_T_G_b38: ITM2C
  SNP on Chromosome 7 (Genotype Tissue Expression, rs6970990)
chr16_29971798_G_T_b38: INO80E
  SNP on Chromosome 16 (Genotype Tissue Expression, rs9932196)
chr2_26579524_A_T_b38: CIMIP2C
  SNP on Chromosome 2 (Genotype Tissue Expression, rs2272467)
chr19_39179002_T_C_b38: PAK4
  SNP on Chromosome 19 (Genotype Tissue Expression, rs13228)
chr1_52351287_T_C_b38: CC2D1B
  SNP on Chromosome 1 (Genotype Tissue Expression, rs17364363)
chr3_69079592_A_G_b38: UBA3
  SNP on Chromosome 3 (Genotype Tissue Expression, rs3755719)
chr1_236154435_C_T_b38: GPR137B
  SNP on Chromosome 1 (Genotype Tissue Expression, rs12564656)
chr1_6221317_C_T_b38: ICMT
  SNP on Chromosome 1 (Genotype Tissue Expression, rs1064721)
chr3_42656113_G_C_b38: NKTR
  SNP on Chromosome 3 (Genotype Tissue Expression, rs339725)
chr16_72170161_T_C_b38: TXNL4B
  SNP on Chromosome 16 (Genotype Tissue Expression, rs9925476)
chr3_194521763_G_C_b38: ATP13A3
  SNP on Chromosome 3 (Genotype Tissue Expression, rs711982)
chr16_81046761_T_C_b38: ATMIN
  SNP on Chromosome 16 (Genotype Tissue Expression, rs2549891)
chr12_86059191_T_C_b38: MGAT4C
  SNP on Chromosome 12 (Genotype Tissue Expression, rs6539942)
chrX_155209339_C_T_b38: F8A1
  SNP on Chromosome X (Genotype Tissue Expression, rs573189)
chr6_147587859_T_C_b38: SAMD5
  SNP on Chromosome 6 (Genotype Tissue Expression, rs844562)
chr17_41822830_C_G_b38: NT5C3B
  SNP on Chromosome 17 (Genotype Tissue Expression, rs1043007)
chr16_1871499_T_G_b38: FAHD1, MEIOB
  SNP on Chromosome 16 (Genotype Tissue Expression, rs9928009)
chr2_97592598_G_A_b38: ANKRD36B
  SNP on Chromosome 2 (Genotype Tissue Expression, rs13000078)
chr11_62127628_T_C_b38: INCENP, SCGB2A1
  SNP on Chromosome 11 (Genotype Tissue Expression, rs11230918)
chr7_76581708_A_G_b38: POMZP3, ZP3
  SNP on Chromosome 7 (Genotype Tissue Expression, rs11761114)

Collection: GTEx eQTL 2025
